Structure: connective tissue cell
Species: Danio rerio
Database: Alliance of Genome Resources curated wild-type expression
Description: A cell of the supporting or framework tissue of the body, arising chiefly from the embryonic mesoderm and including adipose tissue, cartilage, and bone.
Identifier: ZFA:0009392
Parent terms: is a somatic cell
Aspect: zebrafish anatomy

Genes expressed here (4):
- dpt (dermatopontin): (Adult, RNA in situ) PMID:23266816
- mmp14a (matrix metallopeptidase 14a (membrane-inserted)): (Larval:Protruding-mouth, RNA in situ) PMID:23326364; (Hatching:Long-pec, RNA in situ) PMID:23326364
- mmp14b (matrix metallopeptidase 14b (membrane-inserted)): (Larval:Protruding-mouth, RNA in situ) PMID:23326364; (Hatching:Long-pec, RNA in situ) PMID:23326364
- mmp2 (matrix metallopeptidase 2): (Pharyngula:Prim-15, RNA in situ) PMID:23326364; (Hatching:Long-pec, RNA in situ) PMID:23326364; 1 more
